HSF2 (heat shock transcription factor 2)
Homo sapiens, ChEA3 tissue library, fibroblast

Content: genes co-expressed with the factor in samples of this tissue

Co-expressed genes (300):
GOLGA8H, CTC-471F3.5, PSMC6, KLHL12, CTD-2015H6.2, RASGRF1, SRP9, CALM1P2, UBE2G1, RO60, AC006116.13, TMEM209, MED4, ATP5PBP7, MORF4L1, RPL15, SEPTIN7, SDHD, FNIP1, IFT25, AC011406.2, PPIL4, MPHOSPH6, TSPYL1, MRPS35,
RMND1, RPF1, PDS5B, ANKRD10, HIGD1A, HPF1, EIF3M, C1orf56, RP11-861L17.2, NDUFV2P1, TMEM128, NAA20, PSMG2, ARV1, TBCE, PSMD12, CDC123, LDHB, RP11-470B22.1, MDH1, RP11-575C1.1, ATP5PB, PCMT1, CTB-179I1.1, CAPZA1,
MRPL32, CNEP1R1, MTCH2, EIF4E, SLC25A5, GS1-165B14.2, LBR, RP11-39E3.5, RP11-451F20.1, USP9YP28, HNRNPH1, TAF9B, ANKRD46, PPP2R5C, SF3B6, RP11-420K10.1, SUB1, MPHOSPH9, UBE2V2, SENP8, LYSET, RAP2B, TBL1XR1, PRDX3, CLYBL,
LYSMD1, B2M, CSNK1A1, NDUFA12, UBE2B, KPNA2, NDUFB4, CNBP, CCDC28A, PSMA4, TMEM60, RP11-332G1.1, FAS, DLD, EIF1B, BCCIP, PPP1CB, MGST1, SFXN1, CCT8, NDUFV2, TUBB8P4, PCNP, UTS2B, EPHX2,
SRSF10, TXNDC9, ZNG1B, RIOK2, IFT46, FANCL, GOLGA7, ACTR6, ZNF22, ZFAND6, CEP15, RP13-228J13.6, SMU1, DCUN1D4, MZT1, PUS7L, AK6, CNIH4, ABT1, FASTKD1, ABCB7, SKP1, UCHL5, DCUN1D1, SKA2,
GTF3C6, VBP1, COPS8, GGH, ARL2BPP4, SEC22B, GPBP1, BNIP2, TPRKB, NUP37, MORF4L2, AK9, ALG5, MKNK2P1, AC018463.4, MPC1, SS18L2, RPL7, SAR1A, RP13-88F20.1, BCAS2, PDCD10, RPE, TRA2A, UTS2,
TRIM59, ESD, TMEM126A, DPY30, GLO1, TOM1L1, TOR1AIP2, CASP1, CLDND1, CAPZA2, RPL32P34, SYPL1, MOCS1P1, DGCR5, ATP6V1A, LSM2, PPP3CA, RAD17, MRPL33, LSM5, GHITM, COMMD3, PSMD10, NDUFC1, PSMA1,
AASDHPPT, ATP5PO, VPS35, RPL5, EIF2S3, RBBP4, AOX2P, BICC1, CCNG1, KLHL31, ZRANB2, CKLF, HIBCH, GLTP, METTL5, YWHAZ, DEDD, NT5C3A, SOX4, CDK7, HMGB1, LARP4, BLOC1S2, COX7A2L, KRT8P45,
RBIS, COPS4, CACUL1, TIA1, SC5D, RNF34, CDC7, PAK1IP1, TBK1, COMMD2, SRSF6, TRIAP1, KIAA1586, TPI1, MRPL39, PPT1, AK3P2, DDX5, CIAO2A, PSMA3, SPCS1, MAD2L1, BMP3, EXOSC8, PSMA2,
DAP3, RP11-745I13.1, COPS3, PPP2R3C, NDUFB3, ZMYM5, ACP1, INSIG2, ANP32E, RP5-1107A17.2, MRPL18, MRPL15, GGCT, WTAP, CTTN, RP11-611O2.3, NIF3L1, DEPDC4, MIER1, RAB33B, LTN1, CALM2, ZNF18, ATP5F1C, RPS26P11,
TTC1, SCML1, TBCA, UBA3, RDX, EIF3E, YWHAE, C6orf62, KMO, PNRC2, NDUFA8, TAF9, TOB1, MAP9, TIPRL, CTD-2530H12.5, NDUFS4, VTA1, MRPL44, MTPAP, ARPC3, SLIRP-OT1, ZNF585A, AEBP2, HAT1,
COX11, APOO, TRIQK, TXNL1, UQCC6, CIBAR1, PPA1, MAGOHB, RPL23AP90, CSNK2A2, NAA15, BTF3L4, DUSP5P1, RP11-665C16.1, DCTN6, MYT1, PAFAH1B2, TLK1, NGLY1, ALDH7A1P3, GPN3, TMEM35B, MOB4, DNAJC16, ATP5F1B
